Curated Gene Ontology annotations of one organism
Evidence codes: NAS non-traceable author statement

chloromuconate cycloisomerase activity (molecular function, GO:0018850)
- tcbD (Chloromuconate cycloisomerase): enables, NAS PMID:2013566

maleylacetate reductase activity (molecular function, GO:0018506)
- tcbF (Maleylacetate reductase): enables, NAS PMID:2013566

2,4-dichlorophenoxyacetic acid catabolic process (biological process, GO:0046300)
- tcbF: involved in, NAS PMID:2013566
- tcbD: involved in, NAS PMID:2013566

Organism: Pseudomonas sp. P51
